PAPSS2
Homo sapiens, Harmonizome dataset Pathway Commons Protein-Protein Interactions

3'-phosphoadenosine 5'-phosphosulfate synthase 2. Sulfation is a common modification of endogenous (lipids, proteins, and carbohydrates) and exogenous (xenobiotics and drugs) compounds. In mammals, the sulfate source is 3'-phosphoadenosine 5'-phosphosulfate (PAPS), created from ATP and inorganic sulfate. Two different tissue isoforms encoded by different genes synthesize PAPS. This gene encodes one of the two PAPS synthetases. Defects in this gene cause the Pakistani type of spondyloepimetaphyseal dysplasia. Two alternatively spliced transcript variants that encode different isoforms have been described for this gene. [provided by RefSeq, Jul 2008] (NCBI Entrez Gene Database, 9060)

Link: http://www.ncbi.nlm.nih.gov/gene/9060
Set type: interacting protein
Association: protein-protein associations from low-throughput or high-throughput protein-protein interaction data
Measurement: association by data aggregation

Genes (12):
APEX1, APP, ARIH2, GTF3C4, HNRNPA2B1, RIC8A, TAF1, TUBB2A, TXNRD1, UBC, UBD, VHL
